Organism: Caenorhabditis elegans
Source: GTRD 18.06
Method: at least one ChIP-seq meta-cluster of the factor in the promoter, -1000 to +100 bp from the transcription start site

Bound genes (25):
Y23H5B.7 sre-23 ZK994.7 21ur-5535 21ur-11194 C51F7.4 Y23H5B.10 ZK265.10 F02H6.t1 twk-5 C51F7.3 21ur-1019 W01C9.6 T19B4.8 21ur-10649 F02H6.72 21ur-3160 21ur-2298 B0334.12 T03F7.8 T19B4.9 21ur-15409 T03F7.14 21ur-5470 ZK994.t2

Factor: mxl-1 (Max-like protein 1)
